# ZNF852 (zinc finger protein 852)

Organism: Homo sapiens
Source: ChEA3 tissue library, retina
Content: genes co-expressed with the factor in samples of this tissue

Co-expressed genes (300):
BMS1P2, AC092835.2, RP11-295P9.13, DCLRE1C, NCBP1, EBLN2, RIF1, TAS2R4, CEP83, NSUN6, PHF20L1, CCDC138, RP11-188C12.2, RIMKLBP2, PVRIG, CNTLN, ELOCP19, CHD1, IQCC, PHF14, CEP57L1, CTC-493P15.2, GPATCH2, DCAF16, FOXN2,
TRIM33, TRMT44, CEP78, AC092881.1, SLC10A7, FANCC, CTD-2010I16.1, PHOSPHO2, TAF1A, TRMT10B, SUV39H2, LRP6, ZFP69, RP11-1023L17.1, ZSCAN23, NUDT13, WDR27, DDX50P1, RP11-1264N5.1, SREK1, RP3-382I10.7, TAS2R19, PFN1P2, TAS2R20, RP5-966M1.7,
EMC3-AS1, CPSF6, SP3, TAS2R31, TAS2R64P, UBR5, TPR, MTF2, MASP2, EXOSC3, KCNMB3, GTF2H2C, YTHDC2, SPDYA, FAM117B, RP11-144O23.8, LDHAL6A, TAS2R10, RP11-667M19.9, POLR2D, DPY19L2P1, CRYZP1, TAS2R15P, RP11-834C11.7, RP11-263K4.1,
RP11-488L18.4, GNRHR, ITGB3BP, GGNBP1, CLDN20, NUP43, MTBP, SACS, MRE11, RP11-30L15.4, RP11-573M3.3, C8orf44, PTCD3, DNAJC24, NAA16, AC073052.1, RP11-210N13.1, ANKRD61, ZNF35, CDH12P2, ZNF485, LCOR, ATM, TTF2, ANKRD50,
STAG3, PBRM1, TAS2R14, MSS51, NFXL1, KDM5A, BCL11A, NR2C2, N4BP2, PAPOLG, TAS2R3, TAS2R18P, S100PBP, PDS5A, NUP160, INVS, NKTR, ANGPTL3, ATXN7L1, AC159540.14, ZNF670, CENPP, WRN, NDUFAF7, RP11-159H10.1,
YEATS2, RP11-568G11.4, RP11-613F22.6, TGFBR1, ACVR2B, RGS17, CDCA4P1, RP11-317B17.4, BICD1, RP11-504G3.4, RP11-677M14.6, ZPBP2, NIPBL, TAS2R13, SKIC3, NRIP2, RPL32P3, KRR1P1, RP11-474D14.2, SLCO5A1, RNF214, KLHL23, PMS1, PRDM10, ZSCAN25,
EED, RP11-393I2.2, ENAH, AC011290.5, LCORL, ADGRA3, ZNF732, BPHL, TCERG1, SEPSECS, EDRF1, RP3-509L4.3, PDE7A, RP11-345P4.6, KCNRG, AC006042.8, CEPT1, MED17, SLC35E2A, TMEM181, NRARP, CAVIN4, E2F5, FAM217A, RBM12B,
RP3-415N12.1, MDN1, SLC23A1, RP11-820K3.2, TAS2R50, AGO1, SMARCC1, AC007256.5, EML4, AC005154.8, SLC44A5, RP11-351O1.4, RP11-160A9.3, RP5-916O11.3, MED23, GCFC2, NVL, TAS2R46, FBXW2, FABP7P1, CNOT2, PANK3, RP11-114M5.1, TAS2R5, IFT56,
CTD-2083E4.5, RP11-631M6.3, ANAPC1, RP11-631M21.7, PGAP1, HAUS3, AKAP19, GPHRB, AC073410.1, CCNJ, CTD-2179L22.1, PHIP, SLC38A9, RP11-278C7.1, PDS5B, TUT4, AC079807.3, RP4-814D15.1, MTRF1, RP11-576C12.1, GTF3C4, EMSY, KRT18P63, ANKRD20A2P, RP11-366M4.11,
GAPDHP42, TAFA2, CCDC77, RP11-312B8.2, EIF3EP1, RP11-484D2.3, FAM186B, PRORSD1P, FUT9, RP5-1147A1.2, ZNF605, RP11-723O4.6, TAS2R12P, RP11-673D15.7, MYSM1, AF131215.1, SRP72P2, RP11-974F13.5, RP11-767N6.2, GPR135, PRSS48, TIMM23B, PRH2, RC3H2, RPL7P7,
TATDN2P2, CBR4, ARID1B, KNOP1P2, ZC3HAV1L, HNRNPRP1, NSD3, UQCRHL, DEUP1, ACMSD, PDZK1, RP11-536L3.4, RP11-216N14.7, ATF7IP, AP004289.2, GVQW1, MISFA, ZNF239, CTD-2248H3.1, DHX15, PNPT1P1, CCT6A2P, CEP170, PPIP5K2, RP11-474L11.5,
RP4-777O23.3, ZSCAN12P1, HUS1, RPSAP41, CREB1, AC007000.10, TRIM13, USP24, IPO9, RP11-290L1.4, SRSF12, AP004289.1, RP11-477E3.2, CCT6A3P, SPICE1, RP5-966M1.5, MON2, RP11-320L11.2, RP11-491H9.4, HADHAP1, DDX18P5, RBBP4, BMS1P4, CTAGE7P, RP4-682C21.2
